KLF16 (KLF transcription factor 16)
Homo sapiens, ChEA3 tissue library, liver

Content: genes co-expressed with the factor in samples of this tissue

Co-expressed genes (300):
ZNF787 SF3A2 CSNK1G2 ZNF628 SCAF1 CARM1 SAMD1 MAP3K10 UBALD2 ERF SRF ARHGDIA FBRSL1 ZNF865 RRS1 DOT1L MAP2K2 CIC ZNF579 SBNO2 CENPB ZYX SH3GL1 CCDC9 PPP1R37
ZNF598 CAPN15 REXO1 MBD3 MAP1S BTBD2 SART1 SSBP4 UBALD1 CACTIN DCAF15 TBC1D10B SRM MIDN DOHH MAP2K7 VARS1 FBRS SGTA IRF2BP1 KHSRP CTB-50L17.10 GTF2F1 PRPF19 GSK3A
CHMP4B PKN1 RFX1 BAG6 PPRC1 GMEB2 GATAD2A SH2B2 NACC1 U2AF2 PIAS4 TTYH3 ZNF653 RAVER1 FIZ1 ELL XAB2 ZNF777 AXIN1 TLNRD1 INO80B CSK ZFPM1 PLEKHM2 PTPN23
ABCD1 SOX12 IER5L OGFR ZNF503 SETD1A TICAM1 TRMT61A EIF3G MEX3D WIZ PPAN AGAP3 MED26 SIRT6 SEPTIN9 DHX37 RAB35 MYPOP FBXO46 NCKAP5L BYSL DVL1 RP11-958N24.1 ABHD16B
DHX34 RELB BORCS8-MEF2B MAFG MED25 MEF2B MLLT1 ZDHHC8 PPP6R1 B4GALT2 NOC2L RANGAP1 SPATA2 TRIM28 PIP5K1C DGKZ CEBPB FBL NSMF USF2 CBX4 MYBBP1A DUS3L PNPLA6 SMARCA4
SAMD4B RBM42 TGFB1 RRP12 LONP1 BOP1 ZNF282 KCTD17 INAFM1 GNL1 KIAA0930 DDX54 HOMER3 CLCN7 BRD4 CTBP1 CARD9 PDAP1 DRAP1 ABHD17A SPATA2L RPL28 ARFGAP1 BICRA ATF6B
UBA52 ZBTB7A ENTREP3 SMYD5 DDX49 RRP9 CDC42EP1 PIK3R2 B3GALT6 PTBP1 DNAAF5 GNB2 TLE5 UBE2M JUND CDC37 SOX18 ZBTB17 HDAC5 CABIN1 MAP3K11 HSF1 NCLN PWWP2B POLRMT
ALYREF SNAPC4 STRN4 RNF187 RTEL1 CEP131 RARA PPP1R12C PRR14 RNF126 RALY RANBP3 IPO4 ZDHHC18 CTDP1 RELA TMEM201 VASP ZNF358 RABEP2 HNRNPM RING1 PHRF1 HNRNPUL1 AP5Z1
TRAF7 INTS1 CTDNEP1 SPINDOC PUS1 RNPEPL1 CARD10 TNK2 PHC2 CDK11B SF1 TNIP2 PPAN-P2RY11 IRAK1 SENP3 AKT1S1 LSM14B NFKB2 DAZAP1 YJU2 PFDN2 EVI5L HCFC1 KLHL21 CHERP
ESS2 TBKBP1 PPP4C RPL27 EPN1 MED15 SEMA6B ZNF296 ZNF428 ADRM1 MYO9B TIGD5 LZTS2 RBCK1 GJD3 PLOD3 IFFO2 FOXK2 TNPO2 DAPK3 RBM15B MTA1 CDC34 DCTN1 RNF44
MAP7D1 SCAMP4 DHX30 LIMK1 ATAD3A PFDN6 RPS16 TAOK2 CASKIN2 ABCF1 PSMD3 RPLP2 TNRC18 NOL6 PITPNM1 EFNA2 FBXL19 TRIR AP2A1 SHB SLC25A6 CLASRP PLK3 LMNA PAK4
RP1-85D24.3 CCDC137 NAB2 DUSP8 WDR46 CBARP H2AX TMEM259 MARK4 MTSS2 PIM3 ZBTB12 CAPN10 LMNB2 USP36 ZC3H3 NAT14 TAF6 TRAPPC14 RNF40 GAS2L1 ABHD8 QSOX2 CIZ1 PRPF6
